# abnormal metestrus

Organism: Mus musculus
Source: Mouse Genome Informatics, Mammalian Phenotype annotations of single-gene genotypes

any anomaly or aberrant timing of the phase of the estrous cycle which follows estrus when mature eggs move through the oviducts and into the uterus; the vulva is no longer bloated, and the vagina is now closed

Genes whose perturbation gives this phenotype (2):
- Ghr (growth hormone receptor): Ghr<tm1Jjk>/Ghr<tm1Jjk> PMID:12297526
- Lepr (leptin receptor): Lepr<db-2J>/Lepr<db-2J> PMID:378276

Further genes annotated to more specific terms (14):
Bmi1, Cbs, Csf2, Gnrh1, Gnrhr, Grem2, Hoxa5, Il2rg, Mirc33, Nr2f2, Nsmf, Rora, Six6, Tac2

Identifier: MP:0009019
Synonyms: abnormal metestrous; abnormal metestrous phase; abnormal metoestrous
Parent terms: is a abnormal estrous cycle
Child terms with annotated genes: prolonged metestrus (11); short metestrus (3)
